microRNA set: ZBTB43
Species: Homo sapiens
Database: miEAA, NPInter mature

microRNAs (33):
- hsa-miR-10a-3p
- hsa-miR-10b-3p
- hsa-miR-1236-3p
- hsa-miR-1264
- hsa-miR-142-3p
- hsa-miR-153-3p
- hsa-miR-16-2-3p
- hsa-miR-193b-3p
- hsa-miR-195-3p
- hsa-miR-2114-3p
- hsa-miR-2115-3p
- hsa-miR-224-3p
- hsa-miR-29a-3p
- hsa-miR-29b-2-5p
- hsa-miR-29c-3p
- hsa-miR-30b-3p
- hsa-miR-30c-1-3p
- hsa-miR-3130-3p
- hsa-miR-339-3p
- hsa-miR-380-3p
- hsa-miR-448
- hsa-miR-494-3p
- hsa-miR-500a-3p
- hsa-miR-501-3p
- hsa-miR-502-3p
- hsa-miR-522-3p
- hsa-miR-548k
- hsa-miR-556-3p
- hsa-miR-5590-3p
- hsa-miR-767-3p
- hsa-miR-770-5p
- hsa-miR-936
- hsa-miR-942-5p
